# NtrC-2 iModulon

Organism: Escherichia coli K-12 MG1655
Source: iModulonDB, dataset precise815
Method: independent component analysis of an RNA expression compendium
Expression variance explained: 0.28%

Member genes:
- glnK (b0450): nitrogen regulator GlnK [Transcription]
- amtB (b0451): ammonia/ammonium transporter [Inorganic ion transport and metabolism]
- ddpX (b1488): D-alanyl-D-alanine dipeptidase [Cell wall/membrane/envelope biogenesis]
- yedL (b1932): putative acetyltransferase YedL [Transcription]
- nac (b1988): DNA-binding transcriptional dual regulator Nac [Transcription]
- yhdW (b3268): putative ABC transporter periplasmic binding protein YhdW
- ntrC (b3868): DNA-binding transcriptional dual regulator NtrC [Signal transduction mechanisms]
- glnL (b3869): sensory histidine kinase NtrB [Nucleotide transport and metabolism]
- glnA (b3870): glutamine synthetase [Nucleotide transport and metabolism]

Regulator: NtrC and RpoN
Category: Nitrogen Metabolism
Overlap with the known regulon: precision 89%, recall 16%
